# LMCD1

Organism: Homo sapiens
Source: miEAA, miRTarBase mature

microRNAs (5):
- hsa-miR-421
- hsa-miR-335-5p
- hsa-miR-193b-3p
- hsa-miR-26b-5p
- hsa-miR-181b-5p
